Organism: Homo sapiens
Source: miEAA, NPInter mature

microRNAs (44):
- hsa-miR-1251-5p
- hsa-miR-125a-3p
- hsa-miR-139-3p
- hsa-miR-193a-3p
- hsa-miR-204-3p
- hsa-miR-216a-3p
- hsa-miR-219a-5p
- hsa-miR-22-3p
- hsa-miR-223-3p
- hsa-miR-29b-1-5p
- hsa-miR-3119
- hsa-miR-3160-3p
- hsa-miR-3177-5p
- hsa-miR-3188
- hsa-miR-323b-3p
- hsa-miR-326
- hsa-miR-330-3p
- hsa-miR-376a-3p
- hsa-miR-376b-3p
- hsa-miR-378a-5p
- hsa-miR-384
- hsa-miR-4270
- hsa-miR-4275
- hsa-miR-4284
- hsa-miR-4300
- hsa-miR-4305
- hsa-miR-4316
- hsa-miR-485-3p
- hsa-miR-493-5p
- hsa-miR-497-3p
- hsa-miR-517-5p
- hsa-miR-518a-3p
- hsa-miR-527
- hsa-miR-542-3p
- hsa-miR-548p
- hsa-miR-558
- hsa-miR-603
- hsa-miR-615-3p
- hsa-miR-635
- hsa-miR-6884-5p
- hsa-miR-7-2-3p
- hsa-miR-744-3p
- hsa-miR-888-3p
- hsa-miR-920

microRNA set: ENO1
